Organism: Caenorhabditis elegans
Source: WormEnrichr library GO Molecular Function AutoRIF Predicted zscore
Set type: genes predicted for the term from their co-expression with genes already linked to it

Genes (200):
frpr-5, F57C7.4, jip-1, unc-13, tom-1, lim-9, Y9C2UA.1, pll-1, egl-10, aat-5, nep-21, slo-1, lin-59, nhr-1, pde-4, fmil-1, kin-29, srsy-2, zfh-2, kcnl-1, nep-11, M02E1.1, K02F2.5, kin-1, amt-3,
unc-16, unc-25, VM106R.1, cla-1, dgk-5, sbt-1, che-12, unc-10, gbb-2, pde-1, H10E21.5, shl-1, C26D10.6, cdka-1, pdfr-1, unc-79, dmsr-8, pitp-1, F28C1.3, F21D12.3, F32B5.7, shk-1, glr-5, unc-49, seb-3,
twk-2, daf-5, R13H7.2, tyra-3, F28E10.1, mfsd-6, nrsn-1, rga-6, kcc-2, cpna-5, tag-180, npr-16, unc-104, lgc-56, rpm-1, glb-24, rpy-1, prhg-1, flp-9, olrn-1, mgl-2, nssp-70, unc-73, gpr-158, T13H5.1,
eat-4, gpa-7, K09E4.4, unc-58, npr-2, dop-5, marc-5, aex-3, qui-1, kcnl-3, mef-2, bug-1, ptl-1, jnk-1, mec-1, ist-1, dyn-1, unc-77, nlp-99, lgc-39, unc-2, wdfy-3, nep-26, cest-19, sma-9,
ilcr-1, syd-1, unc-7, plc-1, sipa-1, lite-1, tmc-1, rgs-6, clh-2, unc-36, pde-3, T28D6.5, kvs-3, exp-2, F10E7.9, C03H5.6, madd-4, pef-1, hif-1, trp-2, F54G2.1, ZC443.4, dgk-1, klp-4, egl-19,
trk-1, abts-3, egl-2, acy-2, npr-28, nlp-14, fbxa-24, slo-2, cab-1, lron-5, T12A7.2, rbf-1, F46G10.2, ptp-3, arcp-1, mec-18, frm-3, clip-1, tmem-132, unc-53, gpcp-1, ncx-4, tbc-8, lev-10, scd-2,
ida-1, unc-9, glr-1, unc-14, ckr-2, pghm-1, apt-9, W05F2.7, gbb-1, pdf-1, unc-80, cha-1, unc-31, lfi-1, K02A6.3, mpz-1, snt-4, mgl-3, unc-103, dop-2, ZC581.9, egl-21, nca-2, tax-6, twk-17,
dmsr-1, T04C9.1, jph-1, K05F1.6, gar-2, aexr-3, unc-18, DH11.5, flp-19, daf-4, dlk-1, nhr-88, tpa-1, unc-41, lin-14, gfrl-1, hda-4, xbx-5, dgk-3, frm-8, glc-3, atln-2, Y54G2A.26, egl-8, camt-1

Set: O-methyltransferase activity (GO:0008171)
